Gene set: pycr1
Species: Homo sapiens
Database: Harmonizome dataset GeneRIF Biological Term Annotations
Description: pyrroline-5-carboxylate reductase 1. This gene encodes an enzyme that catalyzes the NAD(P)H-dependent conversion of pyrroline-5-carboxylate to proline. This enzyme may also play a physiologic role in the generation of NADP(+) in some cell types. The protein forms a homopolymer and localizes to the mitochondrion. Alternative splicing results in multiple transcript variants. [provided by RefSeq, Aug 2013] (NCBI Entrez Gene Database, 5831)
Set type: biological term
Association: gene-biological term associations from literature-supported statements describing functions of genes
Measurement: association by literature curation

Genes (2):
PARK7, PYCR1
